P0C6Z1
Homo sapiens, Harmonizome dataset Virus MINT Protein-Viral Protein Interactions

viral protein derived from Epstein-Barr virus (strain GD1) (Virus MINT)

Set type: viral protein
Association: protein-viral protein associations from curated protein interaction studies
Measurement: association by literature curation

Genes (7):
- ACTN1 (actinin alpha 1)
- TNXB (tenascin XB)
- TRAF1 (TNF receptor associated factor 1)
- FN1 (fibronectin 1)
- GRN (granulin precursor)
- VWF (von Willebrand factor)
- LTBP4 (latent transforming growth factor beta binding protein 4)
